positive regulation of antimicrobial peptide production
Sus scrofa, Gene Ontology annotations

Any process that activates or increases the frequency, rate, or extent of antimicrobial peptide production.

Identifier: GO:0002225
Synonyms: antimicrobial peptide induction; up regulation of antimicrobial peptide production; up-regulation of antimicrobial peptide production; upregulation of antimicrobial peptide production
Parent terms: is a positive regulation of production of molecular mediator of immune response; is a positive regulation of antimicrobial humoral response; is a regulation of antimicrobial peptide production
Regulates: positively regulates antimicrobial peptide production
Aspect: biological process
Evidence codes: IEA electronic annotation

Genes annotated directly (1):
- IL17F (interleukin 17F): involved in, IEA
